Organism: Homo sapiens
Source: Enrichr library Rare Diseases AutoRIF Gene Lists
Set type: genes associated with a disease
Resource: https://amp.pharm.mssm.edu/geneshot/

Genes (108):
ABO ACCS AFP AGA ALK ANG APC AREG ATF1 ATM BAD BAX BCL2 BCR BID BRAF BRD4 CA9 CASP3 CD34 CD44 CD68 CDKN1A CDKN1B CDKN2A
CEACAM5 CKAP4 CRTC1 CRTC3 CTNNB1 CXCL12 CXCR4 EGF EGFR EPCAM ERBB2 ETV6 EWSR1 FAS FGF2 FHIT GAL GAN GFAP GSTP1 HES1 HGF HMGA2 HMOX1 IDE
IL6 KIT KRAS KRT5 KRT7 LGALS3 MAML1 MAML2 MARCO MCM3 MDM2 MIB1 MKI67 MMP2 MTOR MUC1 MUC2 MUC4 MUC5AC MUC5B MUC6 MUC7 MVD MYB MYC
NANOG NFIB NKX2-1 NME1 NODAL NOTCH1 NR4A2 NTRK3 PAX8 PCNA PIK3CA PLAG1 POU5F1 PTEN PTGS2 REN RET SKP2 SOX10 SP1 SRC SRI SRY STAT3 TCF3
TGFB1 THBS1 TNF TP53 TP63 TTF1 VEGFA VIP

Gene list: Mucoepidermoid carcinoma
